Phenotype: small vomer bone
Species: Mus musculus
Database: Mouse Genome Informatics, Mammalian Phenotype annotations of single-gene genotypes
Description: reduced size of the triangular flat bone of the nasal septum
Identifier: MP:0030266
Synonyms: decreased vomer bone size; reduced vomer bone size
Parent terms: is a abnormal vomer bone morphology
Child terms with annotated genes: vomer bone hypoplasia (3)

Genes whose perturbation gives this phenotype (5):
- Dlx5 (distal-less homeobox 5): Dlx5<tm1Jlr>/Dlx5<tm1Jlr> PMID:10433912
- Gsc (goosecoid homeobox): Gsc<tm1Pgr>/Gsc<tm1Pgr> PMID:7555718; Gsc<tm1Pgr>/Gsc<tm1Pgr> PMID:9533949
- Tbx22 (T-box 22): Tbx22<tm1.1Sta>/Tbx22<tm1.1Sta> PMID:19648291
- Kcnj2 (potassium inwardly-rectifying channel, subfamily J, member 2): Kcnj2<tm1Swz>/Kcnj2<tm1Swz> PMID:22949619
- Chuk (conserved helix-loop-helix ubiquitous kinase): Chuk<tm1Mka>/Chuk<tm1Mka> PMID:10195896

Further genes annotated to more specific terms (3):
- Mn1 (Mn1 proto-oncogene, transcriptional regulator)
- Trps1 (transcriptional repressor GATA binding 1)
- Vax1 (ventral anterior homeobox 1)
